Organism: Drosophila melanogaster
Source: Alliance of Genome Resources disease annotations
Evidence codes: IEA electronic annotation

Associated genes (2):
- cher (cheerio): implicated via orthology, IEA based on FLNA (Hsa), Flna (Mmu), Flna (Rno)
- Sec71 (Secretory 71): implicated via orthology, IEA based on ARFGEF2 (Hsa)

Further genes annotated to more specific terms (3):
futsch Nedd4 Arf1

Disease: periventricular nodular heterotopia
A congenital nervous system abnormality characterized by non proper migration of neurons during the early development of the fetal brain.
Identifier: DOID:0050454
Synonyms: bilateral periventricular nodular heterotopia; BPNH; familial nodular heterotopia; familial nodular heterotopias; NHBP; Periventricular Heterotopia
Parent terms: is a congenital nervous system abnormality; is a Malformations of Cortical Development, Group II
Child terms with annotated genes: periventricular nodular heterotopia 8 (1); periventricular nodular heterotopia 9 (1); periventricular nodular heterotopia 7 (1)
